Organism: Homo sapiens
Source: Enrichr library DisGeNET
Set type: genes associated with a disease
Resource: https://www.disgenet.org

Genes (48):
- COMT (catechol-O-methyltransferase)
- IDE (insulin degrading enzyme)
- HTR2C (5-hydroxytryptamine receptor 2C)
- LEP (leptin)
- FTO (FTO alpha-ketoglutarate dependent dioxygenase)
- ADRA1A (adrenoceptor alpha 1A)
- SP4 (Sp4 transcription factor)
- MLC1 (modulator of VRAC current 1)
- DNMT1 (DNA methyltransferase 1)
- HTR2A (5-hydroxytryptamine receptor 2A)
- CHL1 (cell adhesion molecule L1 like)
- TET1 (tet methylcytosine dioxygenase 1)
- SLC18A2 (solute carrier family 18 member A2)
- SP1 (Sp1 transcription factor)
- SPTLC2 (serine palmitoyltransferase long chain base subunit 2)
- GLI2 (GLI family zinc finger 2)
- CYP3A4 (cytochrome P450 family 3 subfamily A member 4)
- SLC6A3 (solute carrier family 6 member 3)
- ACE (angiotensin I converting enzyme)
- CYP2B6 (cytochrome P450 family 2 subfamily B member 6)
- FOXP2 (forkhead box P2)
- NRG1 (neuregulin 1)
- TCF4 (transcription factor 4)
- DRD3 (dopamine receptor D3)
- BDNF (brain derived neurotrophic factor)
- POMC (proopiomelanocortin)
- IL6 (interleukin 6)
- PAK3 (p21 (RAC1) activated kinase 3)
- DRD2 (dopamine receptor D2)
- TH (tyrosine hydroxylase)
- IGF2BP2 (insulin like growth factor 2 mRNA binding protein 2)
- CARTPT (CART prepropeptide)
- CYP4F3 (cytochrome P450 family 4 subfamily F member 3)
- CYP2D6 (cytochrome P450 family 2 subfamily D member 6 (gene/pseudogene))
- NOS1 (nitric oxide synthase 1)
- DBH (dopamine beta-hydroxylase)
- PDLIM5 (PDZ and LIM domain 5)
- CHRM1 (cholinergic receptor muscarinic 1)
- ASAH1 (N-acylsphingosine amidohydrolase 1)
- TNF (tumor necrosis factor)
- CNR1 (cannabinoid receptor 1)
- CHGB (chromogranin B)
- HSPA9 (heat shock protein family A (Hsp70) member 9)
- AGRP (agouti related neuropeptide)
- CYP1A2 (cytochrome P450 family 1 subfamily A member 2)
- RTN4 (reticulon 4)
- WNK3 (WNK lysine deficient protein kinase 3)
- IL2RG (interleukin 2 receptor subunit gamma)

Set: Chronic schizophrenia
